Organism: Aspergillus nidulans FGSC A4
Source: Gene Ontology annotations
Aspect: biological process
Evidence codes: IDA direct assay

Genes annotated directly (1):
- gldB (D-arabinose 1-dehydrogenase (NAD(P)(+)) gldB): acts upstream of or within, IDA PMID:12823816

GO term: intracellular accumulation of glycerol
The accumulation of glycerol within a cell, for example by increased glycerol biosynthesis combined with decreased permeability of the cell membrane to glycerol, in response to the detection of a hyperosmotic environment.
Identifier: GO:0006973
Parent terms: is a cellular homeostasis; part of cellular hyperosmotic response
